Compound: REBASTINIB
Species: Homo sapiens
Database: DGIdb

Targets (5):
- PDGFRB (platelet derived growth factor receptor beta): CIViC
- TEK (TEK receptor tyrosine kinase): TTD
- YES1 (YES proto-oncogene 1, Src family tyrosine kinase): inhibitor; DTC, GuideToPharmacology
- FLT3 (fms related receptor tyrosine kinase 3): JAX-CKB
- ABL1 (ABL proto-oncogene 1, non-receptor tyrosine kinase): inhibitor; ChEMBL, GuideToPharmacology, TTD
